# GOBP_POSITIVE_REGULATION_OF_DOPAMINE_METABOLIC_PROCESS

Organism: Mus musculus
Source: MSigDB 2026.2.Mm, GO biological process

positive regulation of dopamine metabolic process

Members (8):
Epas1 Npy Park7 Hprt1 Abat Vps35 Gpr37 Maob

Exact source: GO:0045964
